Organism: Homo sapiens
Source: Enrichr library Orphanet Augmented 2021
Set type: genes associated with a disease
Resource: http://www.orphadata.org/

Genes (101):
ADGRE5, ANXA1, ANXA11, APOL1, ARRDC2, B2M, B4GALT1, BIRC3, CARD16, CARD6, CASP1, CASP10, CASP4, CASP8, CCRL2, CD44, CD55, CLEC2B, CTBS, CTSS, DAPP1, DDX60L, DENND2D, ELF1, ELF4,
FXYD5, GBP2, GBP3, GPAT3, HPSE, HTATIP2, IFI30, IFIH1, IL10RB, IL15, IL15RA, IL18R1, IL4R, IRF1, ISG20, KIAA0040, KLF4, LGALS3, MAP3K8, MLKL, MPZL3, MR1, MVP, NABP1, NAMPT,
NCF2, NFKBIZ, NLRC5, NMI, OAS1, OASL, OSTF1, PARP12, PHF11, PLAC8, PLAUR, PLP2, PLSCR1, PRDM1, PSMB9, PTGER4, PTGS2, RAB27A, RNF135, RNF149, RUNX1, S100A4, S100A6, S100P, SAMD9,
SERPINB1, SLC16A5, SLC8B1, SP100, SP110, SP140L, SQOR, SRGN, STAT6, STEAP4, STING1, STK17B, STX11, TAP1, TLR1, TLR6, TMEM154, TNFAIP3, TNFSF10, TREM1, TRIM34, TRIM38, VDR, VSIR, ZC3H12A,
ZFP36

Gene set: Complement hyperactivation-angiopathic thrombosis-protein-losing enteropathy syndrome ORPHA:566175
